BUB1B (Homo sapiens): relations recorded in curated interaction databases

BUB1B interacts with AHSG (IntAct/BioGRID) [PMID 32707033]; AJUBA (BioGRID) [PMID 18710370]; ANAPC1 (IntAct/BioGRID) [PMID 20360068, 25482201, 25852190, 27509861, 32707033]; ANAPC10 (IntAct/BioGRID) [PMID 25673878, 27509861]; ANAPC11 (IntAct) [PMID 27509861]; ANAPC13 (IntAct) [PMID 27509861]; ANAPC15 (IntAct/BioGRID) [PMID 27509861, 33961781]; ANAPC16 (IntAct/BioGRID) [PMID 20360068, 27509861, 32707033, 35271311]; ANAPC2 (IntAct/BioGRID) [PMID 25852190, 27509861, 32707033, 33961781, 34079125, 35271311]; ANAPC4 (IntAct/DIP/BioGRID) [PMID 20360068, 21336306, 21926987, 23007648, 23160376, 23288039 and 14 more]; ANAPC5 (IntAct/BioGRID) [PMID 20360068, 27509861, 33961781]; ANAPC7 (IntAct/BioGRID/HPRD) [PMID 10477750, 20360068, 23160376, 23288039, 26986935, 27509861 and 2 more]; AP1B1 (DIP/HPRD) [PMID 12419313]; AP2B1 (DIP/BioGRID/HPRD) [PMID 12419313]; AP3B1 (DIP/HPRD) [PMID 12419313]; AP4B1 (DIP/HPRD) [PMID 12419313]; AP5Z1 (IntAct/BioGRID) [PMID 32707033]; APC (BioGRID/HPRD) [PMID 11283619]; ATP5IF1 (IntAct/BioGRID) [PMID 30021884]; AURKB (BioGRID) [PMID 18710370]; BAG2 (IntAct/BioGRID) [PMID 25852190, 33961781]; BRCA2 (BioGRID/HPRD) [PMID 10749118, 28985013, 32286328]; BTRC (BioGRID) [PMID 25900982]; BUB1 (IntAct/BioGRID/HPRD) [PMID 9914370, 11283619, 20220147, 20360068, 25852190, 26148513 and 4 more]; BUB3 (IntAct/DIP/BioGRID/HPRD) [PMID 9660858, 11283619, 11535616, 11702782, 12419313, 19407811 and 29 more].
BUB1B interacts with C15orf61 (BioGRID) [PMID 36736316]; C1QBP (IntAct/BioGRID) [PMID 30021884]; CCNA2 (BioGRID) [PMID 25669885]; CCT2 (IntAct/BioGRID) [PMID 25852190]; CD14 (IntAct/BioGRID) [PMID 26496610]; CDC16 (IntAct/BioGRID/HPRD) [PMID 10477750, 11030144, 20360068, 24151075, 27509861, 32707033 and 2 more]; CDC20 (BIND/IntAct/DIP/BioGRID/HPRD) [PMID 11030144, 11274370, 11535616, 11702782, 11907259, 12196507 and 65 more]; CDC23 (IntAct/BioGRID) [PMID 20360068, 26496610, 27509861, 28404789, 32707033, 33961781 and 1 more]; CDC26 (IntAct/BioGRID) [PMID 20360068, 27509861, 35271311]; CDC27 (IntAct/DIP/BioGRID/HPRD) [PMID 10477750, 11030144, 18722180, 20212161, 20360068, 20951947 and 22 more]; CDC5L (IntAct/BioGRID) [PMID 20467437]; CENPE (IntAct/BioGRID/HPRD) [PMID 9763420, 10477750, 20237434, 27694884]; CENPF (BioGRID) [PMID 35831314]; CERK (IntAct/BioGRID) [PMID 26496610]; COMMD4 (IntAct/BioGRID) [PMID 21988832]; COMTD1 (BioGRID) [PMID 33961781]; CUL3 (BioGRID) [PMID 35563538]; CYFIP2 (IntAct/BioGRID) [PMID 32707033]; DAB2IP (BioGRID) [PMID 34775484]; DAXX (BioGRID) [PMID 23239745]; DDOST (BioGRID) [PMID 35271311]; DHX8 (BioGRID) [PMID 23345399]; DNAJC7 (BioGRID) [PMID 33957083]; DNMBP (IntAct/BioGRID) [PMID 18654987]; DSN1 (IntAct/BioGRID) [PMID 25852190].
BUB1B interacts with DYNC1LI1 (BioGRID) [PMID 28718761]; DYRK1A (BioGRID) [PMID 31024071]; ECM1 (IntAct/BioGRID) [PMID 32707033]; EEF2 (IntAct/BioGRID) [PMID 25852190]; EGLN3 (BioGRID) [PMID 26972000]; EP300 (IntAct) [PMID 24825348]; FBXO6 (BioGRID) [PMID 30526252]; FBXO7 (BioGRID) [PMID 27503909]; FZR1 (BioGRID) [PMID 23091007, 25505175, 33306668]; GANAB (BioGRID) [PMID 22863883]; GC (IntAct/BioGRID) [PMID 32707033]; GCN1 (IntAct/BioGRID) [PMID 32707033]; HAL (IntAct/BioGRID) [PMID 32707033]; HDAC1 (IntAct/BioGRID/HPRD) [PMID 15388328, 19407811, 34709266]; HDAC2 (IntAct/BioGRID) [PMID 19407811, 28985013]; HDAC3 (IntAct/BioGRID) [PMID 19407811, 28985013]; HDAC4 (IntAct) [PMID 19407811]; HDAC5 (IntAct) [PMID 19407811]; HNF4A (BIND) [PMID 14988562]; HOPX (BioGRID) [PMID 23345399]; HSPA12B (BioGRID) [PMID 33957083]; HSPA1A (BioGRID) [PMID 33961781]; HSPA1B (BioGRID) [PMID 33961781]; HSPA2 (BioGRID) [PMID 33961781]; HSPA7 (BioGRID) [PMID 33961781].
BUB1B interacts with HSPA8 (IntAct/BioGRID) [PMID 29568061]; HSPB1 (IntAct/BioGRID) [PMID 25852190]; HSPH1 (IntAct/BioGRID) [PMID 25852190]; IMPDH2 (BioGRID) [PMID 34079125]; ITPR2 (BioGRID) [PMID 36736316]; KAT2A (IntAct) [PMID 24825348]; KAT2B (IntAct/BioGRID) [PMID 19407811, 24825348]; KDM1A (BioGRID) [PMID 34709266]; KNL1 (IntAct/DIP/BioGRID) [PMID 17981135, 20220147, 21199919, 22000412, 25852190]; KRT8 (BioGRID) [PMID 34079125]; MAD1L1 (IntAct) [PMID 24581499]; MAD2L1 (IntAct/DIP/BioGRID/HPRD) [PMID 11535616, 20212161, 20512932, 21300909, 21525009, 21772247 and 19 more]; MAD2L1BP (IntAct/DIP/BioGRID) [PMID 21300909, 22100920, 22566641, 29973720]; MAP3K4 (HPRD) [PMID 9482735]; MAPK12 (IntAct/BioGRID) [PMID 32707033]; MDM2 (BioGRID) [PMID 22566641]; MED4 (IntAct/BioGRID) [PMID 25281560]; MIS12 (IntAct/BioGRID) [PMID 17981135, 20360068, 25852190]; MKI67 (IntAct/BioGRID) [PMID 26949251]; MRPL28 (IntAct/BioGRID) [PMID 32707033]; MTREX (IntAct/BioGRID) [PMID 25852190]; MXI1 (BioGRID) [PMID 21937719, 25505175, 28404789]; NAA40 (BioGRID) [PMID 33916271]; NDC80 (IntAct/BioGRID) [PMID 25852190]; NEK2 (BioGRID) [PMID 25673878].
BUB1B interacts with NKAP (BioGRID) [PMID 27694884]; NSL1 (BioGRID) [PMID 20231385]; NUF2 (IntAct/BioGRID) [PMID 25852190]; NUP133 (BioGRID) [PMID 35831314]; OST4 (BioGRID) [PMID 35271311]; P2RY6 (IntAct/BioGRID) [PMID 30833792]; PARP1 (BioGRID) [PMID 16449973, 35013556]; PELI1 (BioGRID) [PMID 28410192]; PHF21A (BioGRID) [PMID 34709266]; PHLPP1 (BioGRID) [PMID 33397691]; PKLR (IntAct/BioGRID) [PMID 32707033]; PLEKHA4 (BioGRID) [PMID 31091453]; PLK1 (BioGRID) [PMID 17376779, 19503101, 23455478, 24067371, 26323689, 28410192]; PLK3 (BioGRID) [PMID 15190214]; PMF1 (IntAct/BioGRID) [PMID 25852190]; PNMA2 (BioGRID) [PMID 22863883]; PPP2CA (BioGRID) [PMID 28404789, 32286328]; PPP2R5A (IntAct/BioGRID) [PMID 23345399, 26811472, 37219487]; PPP2R5B (BioGRID) [PMID 23345399]; PPP2R5C (BioGRID) [PMID 23345399]; PPP2R5D (BioGRID) [PMID 23345399]; PPP2R5E (BioGRID) [PMID 23345399]; PPP4R3A (IntAct/BioGRID) [PMID 26496610]; PRKCSH (BioGRID) [PMID 22863883]; PSMA3 (IntAct/BioGRID) [PMID 25852190].
BUB1B interacts with PSMA4 (IntAct/BioGRID) [PMID 25852190]; PSMA6 (IntAct/BioGRID) [PMID 25852190]; PSMB5 (IntAct/BioGRID) [PMID 25852190]; PSMD6 (IntAct/BioGRID) [PMID 25852190]; PTTG1 (BioGRID) [PMID 19117984]; RAE1 (IntAct/BioGRID) [PMID 26186194, 28514442, 33961781]; RCOR1 (BioGRID) [PMID 34709266]; RIPK3 (BioGRID) [PMID 29883609]; RPL39 (BioGRID) [PMID 25852190]; RPL39P5 (IntAct) [PMID 25852190]; S100A11 (IntAct/BioGRID) [PMID 32707033]; SEMA4C (BioGRID) [PMID 33961781]; SERPINB3 (IntAct/BioGRID) [PMID 32707033]; SFN (IntAct) [PMID 36931259]; SGO1 (BioGRID) [PMID 22374677]; SIRT2 (IntAct) [PMID 24825348]; SLC25A24 (IntAct) [PMID 23288039]; SNCG (BioGRID/HPRD) [PMID 14576821]; SNW1 (IntAct/BioGRID) [PMID 20467437]; SOCS2 (BioGRID) [PMID 28883622]; STATH (IntAct/BioGRID) [PMID 32707033]; STT3B (BioGRID) [PMID 35271311]; SUMO1 (BioGRID) [PMID 22374677]; TCERG1 (IntAct/BioGRID) [PMID 30021884]; TIPARP (BioGRID) [PMID 35439318].
BUB1B interacts with TMED2 (BioGRID) [PMID 35271311]; TP53 (BioGRID) [PMID 32807901]; TP73 (BioGRID) [PMID 19139399]; TPX2 (BioGRID) [PMID 36736316]; TRIM33 (BioGRID) [PMID 23160376]; TRIM37 (BioGRID) [PMID 32908313]; TRIM67 (BioGRID) [PMID 36215168]; TRIP13 (IntAct/BioGRID) [PMID 25012665, 26324890, 29973720]; TUBB (BioGRID) [PMID 19503101]; TYW3 (IntAct/BioGRID) [PMID 28514442, 33961781]; UBC (IntAct) [PMID 19407811]; UBE2C (BioGRID) [PMID 17443186]; UBR5 (IntAct/BioGRID) [PMID 25833949, 28689657, 32707033, 32867711, 35217622]; UGP2 (BioGRID) [PMID 22863883]; VASP (BioGRID) [PMID 34079125]; VCL (BioGRID) [PMID 34079125]; WDR74 (BioGRID) [PMID 36736316]; XPO1 (BioGRID) [PMID 26673895]; YWHAE (IntAct) [PMID 36931259]; ZFC3H1 (IntAct/BioGRID) [PMID 25852190]; ZW10 (IntAct) [PMID 15824131]; ZWINT (IntAct/BioGRID) [PMID 16732327, 20360068]; ZYX (BioGRID) [PMID 34079125].
BUB1B is in a complex with BUB3 (IntAct/CORUM) [PMID 11535616, 14681455, 27509861]; CDC20 (IntAct/CORUM) [PMID 11535616, 14681455, 27509861]; MAD2L1 (IntAct/CORUM) [PMID 11535616, 14681455, 27509861].